Organism: Rattus norvegicus
Source: Alliance of Genome Resources disease annotations
Evidence codes: IEA electronic annotation

Associated genes (1):
- Lck (LCK proto-oncogene, Src family tyrosine kinase): implicated via orthology, IEA based on LCK (Hsa)

Disease: immunodeficiency 22
A severe combined immunodeficiency characterized by severe combined immunodeficiency, selective CD4 lymphopenia, and lack of CD28 expression on CD8+ T cells that has material basis in homozygous or compound heterozygous mutation in the LCK gene on chromosome 1p35.2.
Identifier: DOID:0111937
Synonyms: IMD22; SCID due to LCK deficiency; SCID due to lymphocyte-specific protein tyrosine kinase deficiency; severe combined immunodeficiency due to LCK deficiency; severe combined immunodeficiency due to lymphocyte-specific protein tyrosine kinase deficiency
Parent terms: is a autosomal recessive disease; is a severe combined immunodeficiency
